# Intracranial Hemorrhage MP:0001915

Organism: Mus musculus
Source: Enrichr library MGI Mammalian Phenotype Level 4 2024
Set type: genes associated with a phenotype
Resource: http://www.informatics.jax.org/

Genes (67):
- Adgra2 (adhesion G protein-coupled receptor A2)
- Aggf1 (angiogenic factor with G patch and FHA domains 1)
- Alkbh1 (alkB homolog 1, histone H2A dioxygenase)
- Alpl (alkaline phosphatase, liver/bone/kidney)
- Ankrd17 (ankyrin repeat domain 17)
- Por (cytochrome p450 oxidoreductase)
- C1galt1 (core 1 synthase, glycoprotein-N-acetylgalactosamine 3-beta-galactosyltransferase, 1)
- Cbfb (core binding factor beta)
- Ccdc134 (coiled-coil domain containing 134)
- Ccdc85c (coiled-coil domain containing 85C)
- Ccm2 (cerebral cavernous malformation 2)
- Cep41 (centrosomal protein 41)
- Clec1b (C-type lectin domain family 1, member b)
- Col1a1 (collagen, type I, alpha 1)
- Col4a1 (collagen, type IV, alpha 1)
- Commd9 (COMM domain containing 9)
- Crebbp (CREB binding protein)
- Erg (ETS transcription factor)
- F2 (coagulation factor II)
- Fbln1 (fibulin 1)
- Fbxw7 (F-box and WD-40 domain protein 7)
- Fermt3 (fermitin family member 3)
- Fli1 (Fli1 proto-oncogene, ETS transcription factor)
- Foxc1 (forkhead box C1)
- Foxc2 (forkhead box C2)
- G3bp1 (G3BP stress granule assembly factor 1)
- Gldc (glycine decarboxylase)
- Glrx3 (glutaredoxin 3)
- Gne (glucosamine (UDP-N-acetyl)-2-epimerase/N-acetylmannosamine kinase)
- Grip1 (glutamate receptor interacting protein 1)
- Hdac8 (histone deacetylase 8)
- Hspg2 (perlecan (heparan sulfate proteoglycan 2))
- Itga7 (integrin alpha 7)
- Jag1 (jagged 1)
- Jam3 (junction adhesion molecule 3)
- Kdm2b (lysine (K)-specific demethylase 2B)
- Kif6 (kinesin family member 6)
- Lamc1 (laminin, gamma 1)
- Lemd2 (LEM domain containing 2)
- Ndufs4 (NADH:ubiquinone oxidoreductase core subunit S4)
- Odad3 (outer dynein arm docking complex subunit 3)
- Pcnt (pericentrin (kendrin))
- Pdgfrb (platelet derived growth factor receptor, beta polypeptide)
- Plod3 (procollagen-lysine, 2-oxoglutarate 5-dioxygenase 3)
- Pnpla6 (patatin-like phospholipase domain containing 6)
- Proc (protein C)
- Pros1 (protein S (alpha))
- Psen1 (presenilin 1)
- Ptpn9 (protein tyrosine phosphatase, non-receptor type 9)
- Runx1 (runt related transcription factor 1)
- Sec23a (SEC23 homolog A, COPII coat complex component)
- Serpinc1 (serine (or cysteine) peptidase inhibitor, clade C (antithrombin), member 1)
- Slc23a2 (solute carrier family 23 (nucleobase transporters), member 2)
- Socs7 (suppressor of cytokine signaling 7)
- Sufu (SUFU negative regulator of hedgehog signaling)
- Syk (spleen tyrosine kinase)
- Tek (TEK receptor tyrosine kinase)
- Tfpi (tissue factor pathway inhibitor)
- Tgfb1 (transforming growth factor, beta 1)
- Tmsb4x (thymosin, beta 4, X chromosome)
- Tnfrsf21 (tumor necrosis factor receptor superfamily, member 21)
- TP53BP2
- Trp73 (transformation related protein 73)
- Tulp3 (TUB like protein 3)
- Wasf2 (WASP family, member 2)
- Wnk1 (WNK lysine deficient protein kinase 1)
- Zfp385a (zinc finger protein 385A)
